Organism: Mus musculus
Source: DIANA-TarBase v9

Targets supported by HITS-CLIP (7):
Rab12, Tg, Stip1, Smc1a, Sbno1, Socs5, Trp63

microRNA: mmu-miR-344b-5p
